Organism: Homo sapiens
Source: DisGeNET, all sources
Class: Anatomical Abnormality

Score 0.3 or more (1):
- SHOX (SHOX homeobox)

Score 0.1 to 0.3 (17):
B2M, COL11A1, EXT1, EXT2, FLNA, FLNB, GLI3, HOXA11, MMP13, NPR2, PCNT, PLOD2, WNT7A, GDF5, P3H1, TMEM67, B3GALT6

Score below 0.1, mostly text-mined (1):
UCN2

Disease: Radial bowing
UMLS: C1859399
